Severe hypoglycaemia
Homo sapiens, DisGeNET, all sources

UMLS: C4728082
Class: Disease or Syndrome

Score 0.1 to 0.3 (1):
GCG

Score below 0.1, mostly text-mined (35):
ACE, SLC5A2, DPP4, ABCC8, EHMT1, AGT, CYP2C9, DSPP, GLP1R, REN, ZGLP1, ADCY5, ADRB2, APOE, AQP4, CECR, DBH, G6PC1, GAD2, GCK, GCKR, GIPR, GLUD1, IGF1, INS,
NHS, OTX2, POMC, SST, TAPBP, VPS13C, RCBTB1, INSM2, ANTXR2, GOLGA6A
